# mmu-miR-7015-5p

Organism: Mus musculus
Source: DIANA-TarBase v9

Targets supported by HITS-CLIP (4):
- Ube2s (ubiquitin-conjugating enzyme E2S)
- Taf5l (TATA-box binding protein associated factor 5 like)
- Rab8b (RAB8B, member RAS oncogene family)
- Rab22a (RAB22A, member RAS oncogene family)
